Organism: Dictyostelium discoideum
Source: Gene Ontology annotations
Aspect: biological process
Evidence codes: IBA biological aspect of ancestor

Genes annotated directly (2):
- DDB_G0274013 (hypothetical protein): involved in, IBA
- DDB_G0272620 (hypothetical protein): involved in, IBA

GO term: cellular heat acclimation
Any process that increases heat tolerance of a cell in response to high temperatures.
Identifier: GO:0070370
Synonyms: cellular thermotolerance
Parent terms: is a heat acclimation; is a cellular response to heat
